GO term: leucoplast
Species: Arabidopsis thaliana
Database: Gene Ontology annotations
Description: A colorless plastid involved in the synthesis of monoterpenes.
Identifier: GO:0009516
Parent terms: is a plastid
Aspect: cellular component
Evidence codes: IDA direct assay

Genes annotated directly (1):
- ALDH10A8 (aldehyde dehydrogenase 10A8): located in, IDA PMID:21053011
